Organism: Rattus norvegicus
Source: Gene Ontology annotations
Aspect: biological process
Evidence codes: IBA biological aspect of ancestor; IEA electronic annotation; IMP mutant phenotype; ISO sequence orthology; ISS sequence or structural similarity

Genes annotated directly (7):
- Mogat2 (monoacylglycerol O-acyltransferase 2): acts upstream of or within, ISO | involved in, IBA
- Dgat2: involved in, ISS; IEA; ISO
- Gpam (glycerol-3-phosphate acyltransferase, mitochondrial): involved in, IMP PMID:22905194
- Pla2g15 (phospholipase A2, group XV): involved in, ISS; IEA; ISO
- Mogat1 (monoacylglycerol O-acyltransferase 1): acts upstream of or within, ISO | involved in, IBA
- Plce1 (phospholipase C, epsilon 1): involved in, ISS; ISO
- Pnpla2 (patatin like domain 2, triacylglycerol lipase): involved in, ISS; ISO

GO term: diacylglycerol biosynthetic process
The chemical reactions and pathways resulting in the formation of diacylglycerol, a glyceride in which any two of the R groups (positions not specified) are acyl groups while the remaining R group can be either H or an alkyl group.
Identifier: GO:0006651
Synonyms: diacylglycerol anabolism; diacylglycerol biosynthesis; diacylglycerol formation; diacylglycerol synthesis; diglyceride biosynthesis
Parent terms: is a diacylglycerol metabolic process; is a acylglycerol biosynthetic process
